Serine
Homo sapiens, Harmonizome dataset MW Enzyme Metabolite Associations

Link: https://www.kegg.jp/entry/C00065
Set type: metabolite
Association: protein-metabolite associations from low-throughput or high-throughput metabolomics studies
Measurement: association by data aggregation

Genes (13):
AGXT, CBS, PSPH, PTDSS1, PTDSS2, SARS1, SARS2, SDS, SHMT1, SHMT2, SPTLC1, SPTLC2, SRR
